RPB4
Saccharomyces cerevisiae, YeastEnrichr library PPI Hubs BioGRID 2018

Set type: interaction partners of the named gene

Genes (60):
TOM1, NRD1, POP2, RPL18A, RPB7, NIP1, ELP2, RPB10, SET2, BFR1, RSP5, HCR1, HEK2, TPK1, RPG1, AIM17, NOT5, SRO9, SRB4, CRM1, RPC10, RPB3, NOT3, RPB11, HHT1,
NAB2, RPB9, SPT5, PTC7, TPK2, RPB8, SPT4, LSM2, SRB5, TFG2, RTR1, CSE2, CDC73, RPO26, FCP1, NHP6A, ASR1, SUB1, NHP6B, PDP3, UBC, RPB2, IWR1, RPO21, CCR4,
PRT1, PAT1, RGR1, TAF14, RPB4, DHH1, TFG1, RPB5, GIS2, NPL3
